GO term: germinal center formation
Species: Homo sapiens
Database: Gene Ontology annotations
Description: The process in which germinal centers form. A germinal center is a specialized microenvironment formed when activated B cells enter lymphoid follicles. Germinal centers are the foci for B cell proliferation and somatic hypermutation.
Identifier: GO:0002467
Parent terms: is a adaptive immune response based on somatic recombination of immune receptors built from immunoglobulin superfamily domains; is a anatomical structure formation involved in morphogenesis
Aspect: biological process
Evidence codes: IEA electronic annotation; ISS sequence or structural similarity; NAS non-traceable author statement

Genes annotated directly (4):
- ADAM17 (ADAM metallopeptidase domain 17): involved in, IEA; ISS PMID:10433800
- CXCL13 (C-X-C motif chemokine ligand 13): involved in, NAS PMID:16543475
- KLHL6 (kelch like family member 6): involved in, IEA
- MEF2C (myocyte enhancer factor 2C): involved in, ISS
